Organism: Homo sapiens
Source: miEAA, GO Annotations indirect mature

microRNAs (261):
hsa-miR-500b-3p hsa-miR-3158-5p hsa-miR-6516-5p hsa-miR-6845-5p hsa-miR-4786-5p hsa-miR-7161-5p hsa-miR-4720-5p hsa-miR-4439 hsa-miR-6732-5p hsa-miR-8079 hsa-miR-615-3p hsa-miR-3135b hsa-miR-548v hsa-miR-6086 hsa-miR-190a-3p hsa-miR-497-5p hsa-miR-221-3p hsa-miR-3686 hsa-miR-148b-3p hsa-miR-488-5p hsa-miR-4722-5p hsa-miR-7152-3p hsa-miR-548au-3p hsa-miR-548g-3p hsa-miR-4789-3p
hsa-miR-3166 hsa-miR-601 hsa-miR-629-3p hsa-miR-6083 hsa-miR-149-5p hsa-miR-148a-3p hsa-miR-3665 hsa-miR-4668-3p hsa-miR-150-5p hsa-miR-4422 hsa-miR-8057 hsa-miR-1289 hsa-miR-3150a-5p hsa-miR-375-3p hsa-miR-320a-3p hsa-miR-329-3p hsa-miR-5197-5p hsa-miR-1184 hsa-miR-3936 hsa-miR-548e-5p hsa-miR-4524b-5p hsa-miR-6791-3p hsa-miR-2861 hsa-miR-5193 hsa-miR-6879-3p
hsa-miR-503-5p hsa-miR-6730-3p hsa-miR-455-3p hsa-miR-3942-3p hsa-miR-4771 hsa-miR-4513 hsa-miR-8076 hsa-miR-142-3p hsa-miR-374b-5p hsa-miR-3620-3p hsa-miR-657 hsa-miR-6762-5p hsa-miR-99b-3p hsa-miR-532-3p hsa-miR-10a-5p hsa-miR-99a-3p hsa-miR-1273h-3p hsa-miR-93-5p hsa-miR-6849-5p hsa-miR-3165 hsa-miR-4528 hsa-miR-4430 hsa-miR-2116-3p hsa-miR-92a-3p hsa-miR-4698
hsa-miR-6748-3p hsa-miR-6881-3p hsa-miR-6768-5p hsa-miR-1276 hsa-miR-19a-3p hsa-miR-4726-5p hsa-miR-26b-5p hsa-miR-646 hsa-miR-3136-5p hsa-miR-603 hsa-miR-103b hsa-miR-873-5p hsa-miR-32-5p hsa-miR-4668-5p hsa-miR-5002-5p hsa-miR-6764-5p hsa-miR-4524a-5p hsa-miR-4523 hsa-miR-1283 hsa-miR-4713-5p hsa-miR-6513-3p hsa-miR-3180-3p hsa-miR-3180 hsa-miR-6873-3p hsa-miR-6880-5p
hsa-miR-1205 hsa-miR-1293 hsa-miR-6752-5p hsa-miR-8087 hsa-miR-378a-5p hsa-miR-377-5p hsa-miR-424-5p hsa-miR-6867-3p hsa-miR-128-2-5p hsa-miR-4678 hsa-miR-24-3p hsa-miR-6811-5p hsa-miR-6515-3p hsa-miR-504-3p hsa-miR-4789-5p hsa-miR-6501-3p hsa-miR-4279 hsa-miR-6749-3p hsa-miR-3180-5p hsa-miR-5693 hsa-miR-369-3p hsa-miR-423-5p hsa-miR-659-3p hsa-miR-4483 hsa-miR-3198
hsa-miR-6747-3p hsa-miR-5691 hsa-miR-4635 hsa-miR-5698 hsa-miR-5011-5p hsa-miR-548aa hsa-miR-195-5p hsa-miR-6756-5p hsa-miR-215-5p hsa-miR-5692b hsa-miR-29b-2-5p hsa-miR-1287-5p hsa-miR-143-5p hsa-miR-130b-3p hsa-miR-3151-5p hsa-miR-488-3p hsa-miR-4778-5p hsa-miR-4651 hsa-miR-1245a hsa-miR-2278 hsa-miR-122-5p hsa-miR-3194-3p hsa-miR-4294 hsa-miR-188-3p hsa-miR-6511b-5p
hsa-miR-130b-5p hsa-miR-141-5p hsa-miR-193b-3p hsa-miR-3150b-5p hsa-miR-3691-5p hsa-miR-6124 hsa-miR-548u hsa-miR-640 hsa-miR-362-3p hsa-miR-432-5p hsa-miR-6855-3p hsa-miR-1286 hsa-miR-548ap-3p hsa-miR-573 hsa-miR-6782-5p hsa-miR-1236-3p hsa-miR-4267 hsa-miR-877-3p hsa-miR-92a-2-5p hsa-miR-10b-5p hsa-miR-1238-3p hsa-miR-3616-5p hsa-miR-6838-5p hsa-miR-6842-5p hsa-miR-6805-3p
hsa-miR-520a-5p hsa-miR-4284 hsa-miR-128-1-5p hsa-miR-1227-5p hsa-miR-3680-3p hsa-miR-423-3p hsa-miR-335-5p hsa-miR-450b-5p hsa-miR-8066 hsa-miR-4652-3p hsa-miR-940 hsa-miR-6766-5p hsa-miR-548s hsa-miR-19b-3p hsa-miR-507 hsa-miR-3196 hsa-miR-3941 hsa-miR-6792-3p hsa-miR-25-5p hsa-miR-1-3p hsa-miR-766-3p hsa-miR-552-5p hsa-miR-548d-3p hsa-miR-608 hsa-miR-15a-5p
hsa-miR-155-5p hsa-miR-7110-5p hsa-miR-557 hsa-miR-6514-5p hsa-miR-7-5p hsa-miR-140-3p hsa-miR-6829-3p hsa-miR-6499-3p hsa-miR-8485 hsa-miR-302f hsa-miR-8082 hsa-miR-4433b-3p hsa-miR-15b-5p hsa-miR-6817-3p hsa-miR-660-3p hsa-miR-6736-3p hsa-miR-658 hsa-miR-1915-3p hsa-miR-16-5p hsa-miR-4691-5p hsa-miR-4309 hsa-miR-3652 hsa-miR-548t-3p hsa-miR-205-3p hsa-miR-126-3p
hsa-miR-34a-5p hsa-miR-4742-3p hsa-miR-4268 hsa-miR-4436b-5p hsa-miR-1277-5p hsa-miR-6509-3p hsa-miR-7110-3p hsa-miR-3926 hsa-miR-548c-3p hsa-miR-6773-3p hsa-miR-6857-3p hsa-miR-374a-5p hsa-miR-4640-5p hsa-miR-5003-3p hsa-miR-6165 hsa-miR-181a-2-3p hsa-miR-8071 hsa-miR-335-3p hsa-miR-339-5p hsa-miR-4534 hsa-miR-17-3p hsa-miR-525-5p hsa-miR-4672 hsa-miR-1301-3p hsa-miR-5692c
hsa-miR-670-3p hsa-miR-3681-5p hsa-miR-548av-3p hsa-miR-21-5p hsa-miR-4537 hsa-miR-92b-3p hsa-miR-6816-5p hsa-miR-371a-5p hsa-miR-935 hsa-miR-497-3p hsa-miR-192-5p

microRNA set: phosphatidic acid binding (GO:0070300)
